Organism: Homo sapiens
Source: Enrichr library Rummagene signatures
Set type: gene sets mined from supplementary tables of open-access papers
Resource: https://rummagene.com/

Labelled up (93):
- ACOT1 (acyl-CoA thioesterase 1)
- ACOT2 (acyl-CoA thioesterase 2)
- ALAS1 (5'-aminolevulinate synthase 1)
- ARL6IP5 (ARF like GTPase 6 interacting protein 5)
- ASNS (asparagine synthetase (glutamine-hydrolyzing))
- ATP6V0D2 (ATPase H+ transporting V0 subunit d2)
- BAG1 (BAG cochaperone 1)
- CWC15 (CWC15 spliceosome associated protein)
- DAG1 (dystroglycan 1)
- DHRS11 (dehydrogenase/reductase 11)
- DNAJB5 (DnaJ heat shock protein family (Hsp40) member B5)
- DNAJB6 (DnaJ heat shock protein family (Hsp40) member B6)
- ECSIT (ECSIT signaling integrator)
- EIF4G1 (eukaryotic translation initiation factor 4 gamma 1)
- EIF4H (eukaryotic translation initiation factor 4H)
- ETFB (electron transfer flavoprotein subunit beta)
- EXOSC5 (exosome component 5)
- FBL (fibrillarin rRNA 2'-O-methyltransferase)
- FH (fumarate hydratase)
- FLNC (filamin C)
- GET3 (guided entry of tail-anchored proteins factor 3, ATPase)
- GPS2 (G protein pathway suppressor 2)
- GRSF1 (G-rich RNA sequence binding factor 1)
- GTF2A2 (general transcription factor IIA subunit 2)
- HADHB (hydroxyacyl-CoA dehydrogenase trifunctional multienzyme complex subunit beta)
- HDLBP (high density lipoprotein binding protein)
- HSF2 (heat shock transcription factor 2)
- HSPA1A (heat shock protein family A (Hsp70) member 1A)
- HSPA4 (heat shock protein family A (Hsp70) member 4)
- HSPB1 (heat shock protein family B (small) member 1)
- HSPB3 (heat shock protein family B (small) member 3)
- HSPB7 (heat shock protein family B (small) member 7)
- LONP2 (lon peptidase 2, peroxisomal)
- LSM6 (LSM6 homolog, U6 small nuclear RNA and mRNA degradation associated)
- MAP1LC3A (microtubule associated protein 1 light chain 3 alpha)
- MAP1LC3B (microtubule associated protein 1 light chain 3 beta)
- MAP1LC3B2 (microtubule associated protein 1 light chain 3 beta 2)
- MLYCD (malonyl-CoA decarboxylase)
- MORF4L2 (mortality factor 4 like 2)
- MRPL32 (mitochondrial ribosomal protein L32)
- MTARC2 (mitochondrial amidoxime reducing component 2)
- MTHFD2 (methylenetetrahydrofolate dehydrogenase (NADP+ dependent) 2, methenyltetrahydrofolate cyclohydrolase)
- NDUFA10 (NADH:ubiquinone oxidoreductase subunit A10)
- NDUFA5 (NADH:ubiquinone oxidoreductase subunit A5)
- NDUFAB1 (NADH:ubiquinone oxidoreductase subunit AB1)
- NDUFB7 (NADH:ubiquinone oxidoreductase subunit B7)
- NDUFC2 (NADH:ubiquinone oxidoreductase subunit C2)
- NDUFC2-KCTD14 (NDUFC2-KCTD14 readthrough)
- NDUFS1 (NADH:ubiquinone oxidoreductase core subunit S1)
- NDUFS4 (NADH:ubiquinone oxidoreductase subunit S4)
- NDUFS8 (NADH:ubiquinone oxidoreductase core subunit S8)
- NDUFV1 (NADH:ubiquinone oxidoreductase core subunit V1)
- NFKBIB (NFKB inhibitor beta)
- NMT1 (N-myristoyltransferase 1)
- OGDH (oxoglutarate dehydrogenase)
- PA2G4 (proliferation-associated 2G4)
- PABPC4 (poly(A) binding protein cytoplasmic 4)
- PDCD5 (programmed cell death 5)
- PDHB (pyruvate dehydrogenase E1 subunit beta)
- PDK2 (pyruvate dehydrogenase kinase 2)
- PDLIM7 (PDZ and LIM domain 7)
- PER1 (period circadian regulator 1)
- PHB2 (prohibitin 2)
- PNPLA2 (patatin like domain 2, triacylglycerol lipase)
- PPM1M (protein phosphatase, Mg2+/Mn2+ dependent 1M)
- PREB (prolactin regulatory element binding)
- PRMT5 (protein arginine methyltransferase 5)
- PSMA2 (proteasome 20S subunit alpha 2)
- PSMD11 (proteasome 26S subunit, non-ATPase 11)
- PSMD8 (proteasome 26S subunit, non-ATPase 8)
- PSMG1 (proteasome assembly chaperone 1)
- PSMG2 (proteasome assembly chaperone 2)
- RAB1A (RAB1A, member RAS oncogene family)
- SEC13 (SEC13 homolog, nuclear pore and COPII component)
- SLC25A12 (solute carrier family 25 member 12)
- SRSF2 (serine and arginine rich splicing factor 2)
- TADA2A (transcriptional adaptor 2A)
- TAF12 (TATA-box binding protein associated factor 12)
- TIMM13 (translocase of inner mitochondrial membrane 13)
- TIMM17A (translocase of inner mitochondrial membrane 17A)
- TIMM44 (translocase of inner mitochondrial membrane 44)
- TNFRSF12A (TNF receptor superfamily member 12A)
- TPRKB (TP53RK binding protein)
- TXN2 (thioredoxin 2)
- UBA3 (ubiquitin like modifier activating enzyme 3)
- UBE2J2 (ubiquitin conjugating enzyme E2 J2)
- UBXN4 (UBX domain protein 4)
- UQCRFS1 (ubiquinol-cytochrome c reductase, Rieske iron-sulfur polypeptide 1)
- UQCRFS1P1 (ubiquinol-cytochrome c reductase, Rieske iron-sulfur polypeptide 1 pseudogene 1)
- UROD (uroporphyrinogen decarboxylase)
- UTP11 (UTP11 small subunit processome component)
- VARS1 (valyl-tRNA synthetase 1)
- VDAC1 (voltage dependent anion channel 1)

Set: PMC3102668-pone.0019774.s020.xls-LT6 Vs LT5-up Regulation-Human Gene
Study: PMC3102668
